# HOXA6 (homeobox A6)

Organism: Homo sapiens
Source: DoRothEA, low-confidence levels D and E
Confidence scale: A (highest, curated) to E (lowest, predicted from motifs or co-expression)

Confidence E, positive mode of regulation (31):
- HOXA9 (homeobox A9)
- EN1 (engrailed homeobox 1)
- HOXB5 (homeobox B5)
- LIPN (lipase family member N)
- KRTAP4-7 (keratin associated protein 4-7)
- CSN3 (casein kappa)
- HOXB7 (homeobox B7)
- HOXA7 (homeobox A7)
- SMR3B (submaxillary gland androgen regulated protein 3B)
- HOXA11 (homeobox A11)
- SPZ1 (spermatogenic leucine zipper 1)
- FOXD1 (forkhead box D1)
- HOXA4 (homeobox A4)
- HOXA5 (homeobox A5)
- HOXC8 (homeobox C8)
- PPP1R2C (PPP1R2 family member C)
- HOXA10 (homeobox A10)
- HOXA3 (homeobox A3)
- KRTAP4-9 (keratin associated protein 4-9)
- HOXB8 (homeobox B8)
- KRT74 (keratin 74)
- PTH (parathyroid hormone)
- HOXB9 (homeobox B9)
- SPRR2B (small proline rich protein 2B)
- PTPRF (protein tyrosine phosphatase receptor type F)
- ADAM29 (ADAM metallopeptidase domain 29)
- HOXB6 (homeobox B6)
- SNRPD1 (small nuclear ribonucleoprotein D1 polypeptide)
- HOXC9 (homeobox C9)
- HOXC6 (homeobox C6)
- HOXA2 (homeobox A2)
